Gene set: PMC6305442-Table 1.docx-0-IKZF1 IKZF1
Species: Homo sapiens
Database: Enrichr library Rummagene transcription factors
Study: PMC6305442
Set type: gene sets mined from supplementary tables of open-access papers
Resource: https://rummagene.com/

Genes (44):
LRRC8A, IL2RG, LIG1, NCF1, IL17F, MASP2, MS4A1, MAGT1, MSN, ITK, NCF2, ISG15, IL10RB, IL36RN, ITGB2, IL10RA, MVK, LRBA, IRAK4, LIG4, IL12RB1, IRAK2, ITCH, IL10, MCM4,
LPIN2, NBN, NCF1C, IL12B, LCK, IL7R, MASP1, IRF8, IL1RN, NCF1B, NCF4, JAK3, IL17RA, MBL2, IL2RA, MRE11, MEFV, MSH5, LYST
